platelet dense tubular network
Macaca mulatta, Gene Ontology annotations

A network of membrane-bounded compartments found in blood platelets, where they regulate platelet activation by sequestering or releasing calcium. The dense tubular network exists as thin elongated membranes in resting platelets, and undergoes a major ultrastructural change, to a rounded vesicular form, upon addition of thrombin.

Identifier: GO:0031094
Parent terms: is a intracellular membrane-bounded organelle
Child terms with annotated genes: platelet dense tubular network membrane (8)
Aspect: cellular component
Evidence codes: IEA electronic annotation

Genes annotated directly (2):
- F2R (coagulation factor II thrombin receptor): located in, IEA
- ITPR1 (inositol 1,4,5-trisphosphate receptor type 1): located in, IEA

Further genes annotated to more specific terms (7):
ATP2A1 ATP2A2 ATP2A3 DMTN EHD1 ITPR2 ITPR3
